# vascular ischemia

Organism: Homo sapiens
Source: DisGeNET, all sources
Class: Disease or Syndrome

Score below 0.1, mostly text-mined (12):
AKT1, ILK, NPPC, NPR3, CDK16, PRKACG, MAP3K14, TLK1, WDHD1, CILK1, PBK, CDK15

UMLS: C0679395
